# increased cerebral infarction size

Organism: Mus musculus (genes given as human orthologs)
Source: Harmonizome dataset MPO Gene-Phenotype Associations
Set type: phenotype
Association: gene-phenotype associations from phenotyping studies of knockout mice
Measurement: association by various assays depending on phenotype

increased size of necrotic area of the cerebrum resulting from a sudden insufficiency of arterial or venous blood supply (Mammalian Phenotype Ontology, MP_0006060)

Genes (22):
- CACNA1A (calcium voltage-gated channel subunit alpha1 A)
- CAMK2A (calcium/calmodulin dependent protein kinase II alpha)
- CAV1 (caveolin 1)
- CNR1 (cannabinoid receptor 1)
- CNTF (ciliary neurotrophic factor)
- CST3 (cystatin C)
- ENTPD1 (ectonucleoside triphosphate diphosphohydrolase 1)
- F2RL1 (F2R like trypsin receptor 1)
- FAIM2 (Fas apoptotic inhibitory molecule 2)
- GPX1 (glutathione peroxidase 1)
- GSN (gelsolin)
- HSPA1B (heat shock protein family A (Hsp70) member 1B)
- IL10 (interleukin 10)
- ITPRIP (inositol 1,4,5-trisphosphate receptor interacting protein)
- NDRG4 (NDRG family member 4)
- NEIL3 (nei like DNA glycosylase 3)
- NFE2L2 (NFE2 like bZIP transcription factor 2)
- NOTCH3 (notch receptor 3)
- PSPN (persephin)
- PTGER2 (prostaglandin E receptor 2)
- SLC8A3 (solute carrier family 8 member A3)
- STIP1 (stress induced phosphoprotein 1)

Link: http://www.informatics.jax.org/searches/Phat.cgi?id=MP:0006060
